# poly-pyrimidine tract binding

Organism: Caenorhabditis elegans
Source: Gene Ontology annotations
Aspect: molecular function
Evidence codes: IBA biological aspect of ancestor; IDA direct assay; IEA electronic annotation

Binding to a stretch of pyrimidines (cytosine or uracil) in an RNA molecule.

Genes annotated directly (3):
- larp-1 (La-related protein 1): enables, IEA
- mex-5 (Zinc finger protein mex-5): enables, IDA PMID:17264081
- uaf-1 (Splicing factor U2AF 65 kDa subunit): enables, IBA

Further genes annotated to more specific terms (2):
pos-1, fox-1

Identifier: GO:0008187
Parent terms: is a single-stranded RNA binding
Child terms with annotated genes: poly(U) RNA binding (3)
